# anterior pupal spiracle

Organism: Drosophila melanogaster
Source: FlyBase phenotype annotations (phenotypic class, or the anatomical structure affected)

The only functional spiracle of the pupa. These spiracles form as evaginations of the epithelium in the prothoracic segment, first apparent in the contracted third instar, just prior to pupariation. They are biperforate and open into the space between the pupa and the hardened puparium.

Genes whose perturbation gives this phenotype (14):
- Atg8a (Autophagy-related 8a): Atg8a<MI13726-TG4.0> PMID:33249988
- Cdk8 (Cyclin-dependent kinase 8): Cdk8<K185> PMID:26222308
- crc (cryptocephal): crc<1> (absent) PMID:32938929; crc<1> PMID:10924469; crc<R6> PMID:10924469
- CycC (Cyclin C): CycC<Y5> PMID:26222308
- Eip74EF (Ecdysone-induced protein 74EF): Eip74EF<DL-1> PMID:7789275
- Kr-h1 (Kruppel homolog 1): Kr-h1<k04411> PMID:10772791
- Max (Max): Max<1> PMID:19165923
- mir-14 (mir-14 stem loop): mir-14<Δ1> PMID:17761811
- morgue (modifier of rpr and grim, ubiquitously expressed): morgue<457> PMID:21302253; morgue<126> PMID:21302253
- Nuak (Nuak family kinase): Nuak<17289> (larval stage) PMID:32320396
- Set8 (SET domain containing 8): Set8<20> PMID:35404465
- Sox14 (Sox box protein 14): Sox14<L1> PMID:20803583
- TP53INP (Tumor protein p53 inducible nuclear protein): TP53INP<KO> PMID:20888228
- Trf2 (TATA box binding protein-related factor 2): Trf2<GS7403> PMID:17366598; Trf2<PL28#1> PMID:17366598; Trf2<G0039> PMID:17948312

Identifier: FBbt:00002997
Synonyms: functional pupal spiracle
Parent terms: is a pupal spiracle; part of tracheal metamere 1
